Organism: Homo sapiens
Source: ChEA3 tissue library, upper GI
Content: genes co-expressed with the factor in samples of this tissue

Co-expressed genes (300):
WIPF3, PCDHB1, ZNF268, SLC30A7, SCIN, RIC8B, ZNF26, GCNT4, SYT14, SHOX, TPH1, RP11-229P13.2, AC006509.7, TTC39C, DCD, FADS3, PRRG3, RP11-93O17.2, RP5-994D16.11, SLC3A1, CACNA1A, MIXL1, PPARA, SLC2A4, RPSAP48,
MYOG, PPM1N, TRIM41, PLEKHA3, SCYL3, OSBPL6, GTF2IP13, SLC13A5, ZNF70, GPM6A, BICC1, PLCE1, NR6A1, MIA2, RP11-617J18.1, ME2, SLC60A2P1, NTNG1, SRGAP1, ARID3A, PCDHGA10, RP11-179A10.2, ZNF397, PLD5, ZNF426,
SDC3, TTC19, RP11-484L7.1, NABP1, TRABD2A, LCMT2, RIT1, PCNX2, ZNF280B, PRCP, SPATA17, GDPGP1, USP8, SPATA4, GRIN2A, SULT1A1, RP11-325O24.5, MSR1, APOOL, L2HGDH, ARHGEF26, HMGN1P14, AVL9, SLX4IP, CDIN1,
RP11-154D6.2, RP11-290O12.1, GBP1P1, ADAM17, SIX3, MMAB, SINHCAFP3, CARD8, TMEM106B, OR9Q1, PTEN, ZNF414, ZBTB20, ZNF333, KLLN, ATAD3C, SENP5, GABBR2, ZNHIT1, PARD6B, CTD-2299E8.1, HS3ST1, RP11-354K4.1, RNASEH2B, HEPACAM,
YIPF4, LRTM1, ZNF7, LMOD3, RP11-628J14.1, GIGYF1, FAM107A, CADPS, NPM1P40, UBE2W, SRSF6, EYA1, USF1, PLA2G4C, CTD-2062F14.2, GSTM3, BAP1, KLHL34, CCNI2, RDH11, SLITRK2, WDR43, IREB2, TFDP2, AC000367.1,
RP11-694O4.1, FGF8, RIC3, COX7B, RP11-217O12.1, CPEB1, CRB1, PGBD4, TNFRSF13C, ANKRD1, MACC1, RP5-928E24.4, MAFF, SENP7, RBM22P2, UGT2B11, BTN3A2, GMFB, MIMS1, SLC24A2, KCNJ3, HS3ST3B1, MIX23, ESRRB, SOCS2,
GJD2, BMPR1B, ZNF100, MTO1, NMD3, CAMK2B, MTHFD2P1, TTC39B, HTATSF1P1, RP11-38O23.4, RP11-24B13.2, FOXP1, CHST12, AC008810.1, AL135745.1, BROX, NKX3-1, ZSWIM1, KAT7, SCAND2P, LRRC69, TIMM50, RPGRIP1, NOG, UBXN6,
HNRNPA1P54, CDH6, RP13-93L13.2, CNNM2, RP11-480O10.2, PCDHA5, TRIM72, ADH6, ZNF688, SLITRK4, BTBD7P1, TULP4, AC109486.1, CNTLN, FGF12, DPPA4, SRGAP2B, NEUROD2, PLA2R1, TMTC3, RP11-113I24.1, CNKSR2, FBXL18, RPS3AP46, TNRC6B,
B3GAT2, LARS1, PDGFA, ZNF302, PTGIR, RP3-455H14.1, ERCC4, DPP6, ZNF557, EEF1A1P31, CHST5, LYPD4, RILPL1, CHMP3, APOBEC3D, UBE2D4, RGS12, SHH, SENP2, MAST4, GPR85, LYRM1, RAD51C, BCDIN3D, SLC35E3,
MLLT3, ST8SIA1, RNF152, EML6, FAM124A, ZNF121, RP11-334E6.2, SEZ6, PIAS2, ASB8, EFR3B, EMX2, BTBD9, REX1BD, PDK1, CA14, USP28, SPG7, KIAA1210, KANK1, ORC6, ATP5F1A, DCUN1D3, HSPA4, ERBB3,
SAG, NCALD, BZW1, LIPH, LLNLF-187D8.1, ZBTB8B, NAALADL2, PXMP4, CFAP69, IL5RA, ITGAX, GPR35, CYP4F9P, SCLY, SOX11, LMO3, ASB3, MINAR2, FBXO15, TPH2, CYP46A1, FGF23, TTC7B, RP11-22C8.1, AC008914.1,
RAD52, RGS16, MRPS23, MAEA, KB-1980E6.2, CD47, CPB1, ZC3H11D, AL136097.1, PRRT2, GTF2H5, MTND1P23, SUZ12P1, RP4-569D19.5, LRRC37A, RPS14P4, PSMB9, FCRL5, AC018634.9, NUDT6, CLN5, RP11-358L22.2, MAB21L3, TMEM212, AC073476.1

Transcription factor: ZNF83 (zinc finger protein 83)
